cytoplasmic microtubule organization
Homo sapiens, Harmonizome dataset GO Biological Process Annotations

A process that is carried out at the cellular level which results in the assembly, arrangement of constituent parts, or disassembly of structures formed of microtubules and associated proteins in the cytoplasm of a cell. (Gene Ontology, GO_0031122)

Link: http://amigo.geneontology.org/amigo/term/GO:0031122
Set type: biological process
Association: gene-biological process associations from curated gene annotations
Measurement: association by literature curation

Genes (34):
APC, ATAD1, AXIN1, CAV3, CEP120, CEP126, CHP1, CIB1, CRIPT, DVL1, FIGN, FIGNL1, HOOK3, IFT172, IFT88, KATNA1, KATNAL1, KATNAL2, KIF19, MAP10, PCM1, PLK3, RAB11A, SLAIN2, SPAST,
STMN3, TACC2, TACC3, TRDN, TRPV4, TUBG1, TUBG2, VPS4A, VPS4B
